Curated Gene Ontology annotations of one organism
Evidence codes: EXP inferred from experiment; IDA direct assay; TAS traceable author statement

extracellular region (cellular component, GO:0005576)
- P85015 (Conophan vil-I'/vil-I'(O2P)): located in, EXP PMID:17153339
- P84704 (Conotoxin vil14a): located in, EXP PMID:16331958
- conoCAP (ConoCAP): located in, IDA PMID:20923766; located in, TAS PMID:20385188
- P85141 (Gamma-conopressin vil): located in, EXP PMID:17331075
- P85014 (Conophan vil-M): located in, EXP PMID:17153339

venom-mediated reduction of heart rate (biological process, GO:0044556)
- conoCAP: involved in, IDA PMID:20923766; involved in, IDA in interaction with taxon 7955 PMID:20385188

Organism: Conus villepinii
